# cardiac muscle tissue development

Organism: Macaca mulatta
Source: Gene Ontology annotations
Aspect: biological process
Evidence codes: IBA biological aspect of ancestor; IEA electronic annotation

The process whose specific outcome is the progression of cardiac muscle over time, from its formation to the mature structure.

Genes annotated directly (2):
- RBP4 (retinol binding protein 4): involved in, IEA
- BMP7 (bone morphogenetic protein 7): involved in, IEA

Genes annotated directly: involved in, IBA (6):
GATA5, MYL7, SGCD, SGCG, SGCZ, TTN

Further genes annotated to more specific terms (71):
- ACTN2 (actinin alpha 2)
- ACVR1 (activin A receptor type 1)
- ALPK2 (alpha kinase 2)
- ANKRD1 (ankyrin repeat domain 1)
- ASB2 (ankyrin repeat and SOCS box containing 2)
- BMP10 (bone morphogenetic protein 10)
- BMP2 (bone morphogenetic protein 2)
- BMP4 (bone morphogenetic protein 4)
- BMPR1A (bone morphogenetic protein receptor type 1A)
- CSRP3 (cysteine and glycine rich protein 3)
- CXADR (CXADR Ig-like cell adhesion molecule)
- DIPK2A (divergent protein kinase domain 2A)
- DLL4 (delta like canonical Notch ligand 4)
- DSG2 (desmoglein 2)
- DSP (desmoplakin)
- EDNRA (endothelin receptor type A)
- ENG (endoglin)
- FHOD3 (formin homology 2 domain containing 3)
- FOXH1 (forkhead box H1)
- GATA6 (GATA binding protein 6)
- GREM1 (gremlin 1, DAN family BMP antagonist)
- HAND1 (heart and neural crest derivatives expressed 1)
- HEY2 (hes related family bHLH transcription factor with YRPW motif 2)
- IRX3 (iroquois homeobox 3)
- ISL1 (ISL LIM homeobox 1)
- KDM6B (lysine demethylase 6B)
- LRP2 (LDL receptor related protein 2)
- LRRC10 (leucine rich repeat containing 10)
- MAML1 (mastermind like transcriptional coactivator 1)
- MED1 (mediator complex subunit 1)
- MESP1 (mesoderm posterior bHLH transcription factor 1)
- MYBPC3 (myosin binding protein C3)
- MYH11 (myosin heavy chain 11)
- MYH6 (myosin heavy chain 6)
- MYL2 (myosin light chain 2)
- MYL3 (myosin light chain 3)
- MYLK2 (myosin light chain kinase 2)
- MYOCD (myocardin)
- NEBL (nebulette)
- NKX2-5 (NK2 homeobox 5)
- NKX2-6 (NK2 homeobox 6)
- NOG (noggin)
- NOTCH1 (notch receptor 1)
- NRAP (nebulin related anchoring protein)
- NRG1 (neuregulin 1)
- PDGFRA (platelet derived growth factor receptor alpha)
- PDGFRB (platelet derived growth factor receptor beta)
- PKP2 (plakophilin 2)
- PLEC (plectin)
- POU4F1 (POU class 4 homeobox 1)
- PRICKLE1 (prickle planar cell polarity protein 1)
- PROX1 (prospero homeobox 1)
- RBPJ (recombination signal binding protein for immunoglobulin kappa J region)
- S1PR1 (sphingosine-1-phosphate receptor 1)
- SHOX2 (SHOX homeobox 2)
- SIK1 (salt inducible kinase 1)
- SMAD7 (SMAD family member 7)
- TBX18 (T-box transcription factor 18)
- TBX20 (T-box transcription factor 20)
- TBX3 (T-box transcription factor 3)
- TBX5 (T-box transcription factor 5)
- TGFB1 (transforming growth factor beta 1)
- TGFB2 (transforming growth factor beta 2)
- TGFBR1 (transforming growth factor beta receptor 1)
- TNNC1 (troponin C1, slow skeletal and cardiac type)
- TNNT2 (troponin T2, cardiac type)
- WNT3A (Wnt family member 3A)
- ZFPM1 (zinc finger protein, FOG family member 1)
- ZFPM2 (zinc finger protein, FOG family member 2)
- ZIC3 (Zic family member 3)
- ZNF592 (zinc finger protein 592)

Identifier: GO:0048738
Synonyms: heart muscle development
Parent terms: is a striated muscle tissue development; part of heart development
Child terms with annotated genes: cardiac conduction system development (12); atrioventricular node development (4); atrial cardiac muscle tissue development (13); ventricular cardiac muscle tissue development (33); cardiac muscle cell differentiation (37); cardiac muscle tissue morphogenesis (36); cardiac muscle tissue growth (5)
